Organism: Candida tropicalis MYA-3404
Source: Gene Ontology annotations
Aspect: biological process
Evidence codes: IEA electronic annotation

Genes annotated directly (2):
- FLO8 (Flo8p): acts upstream of or within, IEA
- MVD (diphosphomevalonate decarboxylase): acts upstream of or within, IEA

Further genes annotated to more specific terms (15):
UPC2, CYB5, ERG6, ERG9, ERG1, ERG26, ERG11, ERG2, ERG251, ERG7, ERG3, CTRG_03653, ERG27, ADR1, ERG24

GO term: sterol biosynthetic process
The chemical reactions and pathways resulting in the formation of sterols, steroids with one or more hydroxyl groups and a hydrocarbon side-chain in the molecule.
Identifier: GO:0016126
Synonyms: sterol anabolism; sterol biosynthesis; sterol formation; sterol synthesis
Parent terms: is a steroid biosynthetic process; is a sterol metabolic process
Child terms with annotated genes: ergosterol biosynthetic process (15)
